AGUAUGA
Gallus gallus, miEAA, miRBase Seed family mature

microRNAs (2):
- gga-miR-1684a-3p
- gga-miR-1684b-3p
